Compound: CEPHARANTHINE
Species: Homo sapiens
Database: DSigDB
Evidence: ChEMBL activity

Targets (2):
- EHMT2 (euchromatic histone lysine methyltransferase 2): Potency 11220.2 nM
- KDM4A (lysine demethylase 4A): Potency 35481.3 nM
